Organism: Canis lupus familiaris
Source: Gene Ontology annotations
Aspect: biological process
Evidence codes: IEA electronic annotation

Genes annotated directly (1):
- IL34 (interleukin 34): involved in, IEA

Further genes annotated to more specific terms (164):
A0A8I3NB07, ACAN, ACTN3, ADD1, AMBRA1, ANKRD27, ANXA1, AP3B1, ATP11C, BCAN, BDNF, BMP4, BMPR2, BNC1, BRD2, CAPRIN1, CAPRIN2, CCR1, CD27, CD4, CDH5, CDKL3, CDKL5, CHODL, CLDN5,
CORO1C, CSF1, CTNNB1, CUL7, CUX2, CX3CR1, DBNL, DCSTAMP, DCT, DDRGK1, DISC1, DLK1, DSCAM, DUSP10, EEIG1, ELSPBP1, EP300, EVI2B, FADD, FBXW8, FES, FMR1, FOXO3, FOXP3, FXR1,
FXR2, FZD3, GAS6, GATA3, GLI3, GPER1, HAP1, HAPLN1, HAPLN2, HAPLN4, HCLS1, HMGB1, IFNG, IHH, IL12B, IL1B, IL23A, IL36B, IL4I1, IL6, INPP5D, ISLR, ISLR2, KDM1A, LEF1,
LMOD3, MALT1, MAP3K13, MAP6, MMP14, MYF5, MYF6, MYOD1, MYOG, NCAN, NEURL1, NFKBIZ, NKAP, NOTCH1, NOTCH2, NUMB, NUMBL, OBSL1, OCSTAMP, OPRM1, PCID2, PCK1, PLA2G3, PLXNB1, PLXNB2,
PLXNB3, PLXNC1, PLXND1, POU4F1, POU4F2, PPARGC1B, PPP2R3C, PRKCH, PRKCI, PRKCZ, PRKDC, PROC, QKI, RAG1, RARA, RASGRP1, RASSF10, RHOH, RIPK1, RUNX1, S1PR2, SART1, SEMA4D, SEMA7A, SERPINF1,
SHANK3, SHOX2, SMAD7, SMARCD3, SOCS5, SOX10, SOX11, SOX12, SOX4, SOX8, SPEN, SPI1, SS18L1, SYK, TGFB1, TGM2, TLR9, TMEM64, TMPRSS12, TNF, TNFRSF11A, TNFRSF1B, TNFSF11, TRIM32, TRPV2,
TWF2, VCAN, VIM, VSIR, WNT2, XBP1, ZAP70, ZBTB16, ZBTB7B, ZFP36L1, ZFYVE27, ZMIZ1, ZNF335, ZNF365

GO term: positive regulation of cell development
Any process that increases the rate, frequency or extent of the progression of the cell over time, from its formation to the mature structure. Cell development does not include the steps involved in committing a cell to a specific fate.
Identifier: GO:0010720
Parent terms: is a positive regulation of cell differentiation; is a regulation of cell development
Regulates: positively regulates cell development
Child terms with annotated genes: positive regulation of cell morphogenesis (11); positive regulation of skeletal muscle fiber development (7); positive regulation of neurogenesis (78); positive regulation of cardiac muscle fiber development (1); positive regulation of endothelial cell development (5); positive regulation of chondrocyte development (1); positive regulation of cell maturation (4); positive regulation of hemopoiesis (75); positive regulation of intestinal epithelial cell development (1)
